# Elevated circulating branched-chain amino acid concentration

Organism: Homo sapiens
Source: Human Phenotype Ontology gene annotations

The concentration of branched-chain amino acid in the blood circulation is above the upper limit of normal.

Genes with this phenotype in their diseases (2):
- BCKDHA (branched chain keto acid dehydrogenase E1 subunit alpha): maple syrup urine disease type 1A (OMIM:248600)
- DLD (dihydrolipoamide dehydrogenase): Pyruvate dehydrogenase E3 deficiency (ORPHA:2394, frequent)

Identifier: HP:0008344
Synonyms: Elevated branched-chain amino acid concentration; Elevated branched-chain amino acid level; Elevated branched-chain amino acid level in blood; Increased branched-chain amino acid concentration; Increased branched-chain amino acid level; Increased branched-chain amino acid level in blood
Parent terms: is a Abnormal circulating branched-chain amino acid concentration
